Organism: Homo sapiens
Source: ChEA3 tissue library, innate immunity
Content: genes co-expressed with the factor in samples of this tissue

Co-expressed genes (300):
SERPINB11, ARMC1, LRRC41, RP11-490K7.4, GAPDHP64, ZNF799, RFTN1P1, MUSTN1, RPS4XP16, RPL7P6, RP11-290L7.5, RP11-467J12.4, TFF2, ARHGAP19-SLIT1, KBTBD3, RP11-460G11.2, TMCO2, AC005255.3, ZNF41, HSPE1P10, GLYATL1P1, PON3, DAZAP2P1, TNS4, HNRNPA1P11,
ZNF880, AC093698.1, RPL34P1, MYCBP, RP1-128O3.5, MCEE, PGAM1P12, COX6B1P1, FTOP1, RP11-422P24.9, GPR142, RP11-264F23.1, AC005488.11, RP11-460N20.4, IQCB1, RPS3AP50, RP1-152L7.9, FCF1P5, ZNF681, RP3-406A7.3, THG1L, CYCSP38, RP1-95L4.3, RP11-118D22.3, RP11-493E3.1,
ATP6V1G1P6, RP11-404K5.1, RP1-138B7.4, AIRIM, AC096775.2, COG5, METTL24, CYCSP1, PGPEP1L, AC092106.2, RP13-483F6.2, RP11-51L5.3, RP11-497J7.2, RP1-19N1.1, PDE6B, RP11-758G22.1, CYCSP48, AC092638.2, OR10G3, GAPDHP25, MTND4LP5, BRDT, RP11-366M4.11, CTD-2301A4.1, RP11-104C4.6,
MYL10, RPL7AP11, HNRNPMP1, RP11-133L14.2, ADIPOR1P2, PPIAP25, TXNL1P1, CH17-39B16.2, RP11-613G13.1, AC114776.1, CYCSP27, RP11-697E2.9, NPM1P41, RPL35P4, INCA1, PKMP3, AC005176.2, HNRNPA1P47, RP11-509P12.1, RAP1BP3, ARF4P4, RPS4XP15, RPL31P7, AC012066.1, CYP4A11,
SEPTIN12, RP11-696L21.2, EIF2B1, RP11-804H8.5, CNN2P9, RPL29P12, SPAG11B, RP11-701I24.1, RP11-321C24.4, ZMYM5, THAP9, DUSP12, RPL30P7, ABCB7, HNRNPF, HMGN4, RP11-291L19.1, ACER1, RP11-209A2.1, RPL22P11, PIGM, RNF212, RP11-366L18.1, RP11-7D5.2, DUXAP7,
INTS4, SHLD1, ANKRD65, AL355480.3, DNAAF6, FARS2, PUDP, TFB1M, KDM5A, LAMB4, TLCD4-RWDD3, CFAP418, AC010878.3, SCART1, KRTAP9-6, BNIP3P37, PRKRA, SLC25A3P2, RP11-140L24.3, ATP6V1E2, RP5-890O15.3, TEFM, TRAF3IP3, AC007163.1, SNRNP40,
ING3, CTD-2267D19.4, FANCF, KBTBD4, COPZ1, UIMC1, ALOX15P2, PRIM2, AC005154.8, RP11-166B2.1, RP11-142C4.5, RP11-111F16.2, ZNF350, RP11-274B18.3, MRPL58, EEF1GP5, ZNF93, RP11-366M4.1, SKIC8, KLKP1, ZNF551, PRKAG1, MECR, DRC2, AP000281.1,
PPIAL4E, AC013439.4, RPS19P1, OVCH2, PEX2, TMEM87A, COPS3, RPL7AP4, AC026248.1, FAM133CP, AC079325.6, MMADHC, TPTE2P6, RP11-809N8.5, MUTYH, CTC-448F2.3, RPS2P52, ZNF143, SENP8, ZNF680, CCNJP2, NLRP11, RMP64, RP11-165H4.2, ARIH2OS,
STN1, CTC-281F24.3, PPIAP16, ENPP3, RP11-43D4.2, MRPS31P4, GHRL, RWDD2B, AL022397.1, ARSL, ABCG5, RPL13P2, AP000687.1, DGKE, OR6M1, RPL31P61, ZNF721, AC114755.4, GSDMC, ZNF573, ASB11, ZFP41, ZNF44, YTHDF2, PIGH,
RP11-353H3.1, GEMIN2, ZNF669, TMEM209, RPL7P12, MTRNR2L13, PPIAP29, ADAMTS7P1, CCDC144CP, RP1-72A23.3, CIAPIN1, SCGB2B2, RP11-531F16.3, FGFR2, ZNF345, PPHLN1, GJB7, SLC16A4, RP11-807C20.2, UBBP3, RBBP7, ZNF443, SH2D6, AL022067.1, MSH3,
COMMD8, TTI2, NANOGP1, MTF2, HYAL4, MAK, UTP6, GIPR, PPIAP30, DCAF11, EEF1A1P6, TRPT1, CTR9, ZNF575, ZNF77, PSMD6, RPL5P22, RCHY1, MRPS18B, XRCC4, MCM5, RP11-449H3.3, EPS15P1, DDX50P1, LRRC40,
HNRNPA1P34, RANBP17, XPNPEP2, ZNF875, FKBP6, DHX35, AC104076.2, FRG1EP, RPS26P3, SPACA7, OXNAD1, ASGR2, HLA-DOA, GAB3, ZNF92, SMU1, PRR29, FXN, NUDT17, CTD-2290C23.2, RP11-295P9.2, RPL10P15, PPP1R42, RP11-176H8.1, MRRF

Transcription factor: MYNN (myoneurin)
